Organism: Homo sapiens
Source: miEAA, miRPathDB WikiPathways mature

microRNAs (5):
- hsa-miR-148a-3p
- hsa-miR-200b-3p
- hsa-miR-203a-3p
- hsa-miR-4313
- hsa-miR-503-5p

microRNA set: Tgif disruption of Shh signaling
